GO term: synaptic vesicle lumen acidification
Species: Drosophila melanogaster
Database: Gene Ontology annotations
Description: The acidification of the synaptic vesicle lumen via transport of protons into the vesicle. The resulting electrochemical gradient powers neurotransmitter loading.
Identifier: GO:0097401
Synonyms: synaptic vesicle lumen pH reduction; synaptic vesicle proton loading
Parent terms: is a establishment of localization in cell; is a neuron cellular homeostasis; is a proton transmembrane transport; part of synaptic vesicle maturation; part of synaptic vesicle cycle
Aspect: biological process
Evidence codes: IBA biological aspect of ancestor; IMP mutant phenotype

Genes annotated directly (2):
- Vha13 (Vacuolar H[+] ATPase 13kD subunit): involved in, IBA
- VhaAC45RP (VhaAC45-related protein): involved in, IMP (causally upstream of neurotransmitter loading into synaptic vesicle) PMID:34620624
